ARBUTIN
Homo sapiens, Probes & Drugs

Targets (5):
- PPO2: biochemical pActivity 4.0
- PPO1: biochemical pActivity 4.4
- PPO3: biochemical pActivity 4.4
- PPO4: biochemical pActivity 4.4
- TYR (tyrosinase): inhibitor; cellular pActivity 4.52; drug target
